Structure: V5R.a
Species: Caenorhabditis elegans
Database: Alliance of Genome Resources curated wild-type expression
Description: Anterior daughter cell of V5R, fuses into postembryonic large hypodermal syncytium hyp7.
Identifier: WBbt:0004246
Parent terms: is a hyp7 precursor cell
Child terms with annotated genes: V5R.a nucleus (1)

Genes expressed here (2):
- ztf-6 (Zinc finger protein ztf-6): (L2 larva Ce, in situ reporter) PMID:29301976; (L1 larva Ce, in situ reporter) PMID:29301976
- sox-2 (HMG box domain-containing protein;Transcription factor sox-2): (Nematoda Life Stage, RNA in situ) PMID:26153233

Further genes annotated to more specific terms (1):
pop-1
